PMC9400428-7272371.f2.docx-1-PIK3CB PIK3CB
Homo sapiens, Enrichr library Rummagene kinases

Study: PMC9400428
Set type: gene sets mined from supplementary tables of open-access papers
Resource: https://rummagene.com/

Genes (59):
ARIH1, C4A, C4B, C4B_2, CCL4, CCL4L1, CCL4L2, CXCR4, DEFA5, DEFB4A, DEFB4B, DNAH5, DPP4, ESR1, FABP5, FABP5P3, FBN2, FUT2, FUT2BP, HAMP, MKKS, MTOR, NKX2-1, NUPR1, PAOX,
PIK3CD, PIK3CG, PIK3R1, PLAU, PLG, PNPLA3, RIGI, RNASE2, RNASE3, ROBO3, SARDH, SCT, SDC1, SELL, SERPINE1, SFTPD, SLC5A2, SMN1, SMN2, SMOX, SOD1, SRL, SSTR2, STAT2, STAT3,
SULT2A1, TAS2R38, TLR3, TLR4, TLR5, TNFAIP6, TP53, VEGFA, ZAP70
